Organism: Homo sapiens
Source: ChEA3 tissue library, cervix
Content: genes co-expressed with the factor in samples of this tissue

Co-expressed genes (300):
HCRTR2 TINAG SUMO1P1 SP3P TP53TG3GP MRPS36P5 C2orf69P1 TUBB2B KIF1A MYOZ2 KISS1R SEMA3E PARP1P2 HMX1 RP11-432M8.17 NMS CYP1D1P SEMA3D CACNG7 MMRN1 MAGEA4 RP11-536C10.17 KLHDC8A CCDC63 NF1P8
GATA4 SYT3 ADAM2 PALM3 PIANP DCDC2 PPP1R1A DEFB134 LY6H ZSCAN1 GRID2 CUX2 MKNK2P1 DSCR4 SNCB TUBB4A RGS4 TP53TG3C CDRT15P10 KIF5A CCDC140 AC243734.1 AC133551.1 RP11-364B14.3 SOX2
RP11-191H23.1 SCG2 TP53TG3F GABRD GLDC RP11-510P12.1 NALF2 TMEM179 GNAT3 TGIF2LX MED15P8 RNASEH1P1 RNF128 REG3G RAB39B RP11-257I8.1 OTOL1 TMEM183AP1 TRIML1 IGLON5 NF1P10 RP11-536C10.20 PPM1E SLC8A2 CTNNA3
CLUHP4 PAX3 KIF5C RP5-1033K19.2 DPP3P2 ADAM18 CAMKV AC092013.1 RP11-129H15.1 GS1-600G8.4 KAAG1 SYN1 TBC1D3P1 KCNH2 CA8 BEND4 ERHP2 PRRT4 CARD18 NLRP4 NR5A2 RP11-436H11.1 SOCS5P5 PRR36 PAX2
HSPA1B TRIM48 SOX8 LIN28B SPMIP2 TRIM49D2 OLIG2 TOX RP5-961K14.1 TMEM88 RP11-404K5.1 SOSTDC1 CACNA2D2 CDH18 MLLT10P2 RP11-47A17.2 RP11-746M1.2 ADGRG6 HTR6 EFNB3 OR8A1 NF1P7 MAGEA10 RP11-261B23.1 SPRY1
SLC32A1 HMGB3P18 USP44 MEIOB ZNF280A ATXN3L LINGO1 FGFR3P5 SCAMP5 HBQ1 MAGEA5P XXBAC-BPG32J3.22 KCNQ2 GJA3 COL26A1 PCSK1N TATDN2P3 FOXG1 MRPL9P1 RP11-15H7.2 OLFM3 RARRES2P6 PDE4DIPP1 CTD-2319I12.9 MAB21L2
ENTREP2 DASS-161H22.6 CBLN1 RP11-609L23.2 TP53TG3B SRXN1 CRMP1 RP1-186E20.1 ACTL6B NKAIN1 KIRREL2 REEP2 PRAMEF12 KB-1582A10.2 KRTAP5-6 ERBB4 PNMA8A PANX3 IGHV2OR16-5 DNAJA1P5 GTSF1 RP11-554D14.4 AC004159.1 ISYNA1 MAGEA2
RP11-554D14.2 ZNF849P DPYSL5 CADM2 CEND1 AC136612.1 LRRC3B HOXD1 ZNF705CP VAX1 RFPL4B RPL5P20 RNASEH1P2 MAGEC1 DNAJB1 CLUHP5 NMBR PHF21B DIRAS1 PM20D1 ADGRB1 C2orf72 RXFP2 APBB2 RSPH14
ZNF705D HSP90AA1 RAPGEF2 FBLL1 NKX2-5 SLC7A3 OTX2 GP1BB CCDC92B AC104073.1 GAGE10 RPE65 CES5AP1 RP11-673C5.1 DUX4L19 CCT7P2 POM121L2 CFAP77 ARL4A MGAT3 CITED1 OR8A2P NEBL ATP1A3 SLC25A5P7
RP11-178C3.8 PDZD4 ELOCP18 RPL23AP80 NPPC DRD5P2 UQCRFS1P3 CT476828.21 CT476828.5 AC009477.7 NR2E1 UGT3A2 CH507-236L23.2 CH507-338C24.2 LA16C-60G3.6 OR8Q1P SCGB3A2 NCOR1P3 NKAIN1P1 CASP1P1 CYLC1 RP11-277E18.2 RP11-536C10.9 PALD1 MLIP
NDUFB11P1 ABCB10P4 RAB6B CNN2 RP1-321E8.5 PRAMEF34P RP11-432M8.12 CCKBR EMID1 AF146191.6 MGARP LUZP4P1 UCHL1 NXPH1 CDH19 PHLPP1 VAX2 TTBK1 DDX11L16 ZFHX4 GNAQP1 KCNC1 LRRC53 ERICH5 CHRNA4
CYP26A1 DKKL1 RP11-165D20.1 OR2H2 RP11-763B22.7 BARX2 TENM3 HSPA8 TRIM49B DRD5 CH17-13I23.1 BTG4 KCNC3 UBC DLGAP3 FOXO1B PRPF19P1 GPC4 ACTG1P22 MAP3K14 TUBB3 CIB2 MED12L MMD2 HSPA1A

Transcription factor: ZNF705G (zinc finger protein 705G)
